Organism: Homo sapiens
Source: ChEA3 tissue library, lymphatic
Content: genes co-expressed with the factor in samples of this tissue

Co-expressed genes (300):
MTCL2, CELSR1, BICD1, PCDHGA7, TRAK1, ZNF860, RABGAP1, KIF13A, USP6NL, MEX3A, FADS3, SETBP1, TEAD2, DKKL1, ZNF117, DENND5B, DVL3, IFNGR2, CCDC50, RALGPS2, RERE, EPN2, TSPYL5, ABCA6, ZMYND11,
LOC100421166, GNB1, MDK, MAP4K5, AP000349.1, AP000349.2, SPG21, DTX4, ATL1, SEC31A, CDK14, PCDHGA9, KANK1, TNRC6A, SIPA1L3, CABLES1, OSBPL10, SWAP70, PRKCE, PTGS1, PCDHGB7, TRIM44, GPRC5B, TBC1D9, FXR1,
PSME4, RBBP6, YBX2, ST6GAL1, CYB5R2, VANGL2, DNAJC10, MAGED4B, EIF4G3, RIMKLB, CSNK1E, BMPR2, AHNAK2, LTBP2, TSHZ2, ROR1, YBX1, DNALI1, STRBP, MLLT10, CARM1, ARHGAP24, FCRL2, ZNF251, PCDHGC4,
ADD2, SNX25, RP11-379K17.5, SMIM14, PKIG, GM2A, UBTD2, KDM3B, TBC1D1, RUFY3, KCMF1, CDV3, UBE2H, FZD1, ZNF395, SEL1L3, ARHGAP17, LARP1, NIPAL2, FCGR2B, PEA15, ARHGAP21, RAC1, PLEKHA2, BHLHE41,
LAPTM4A, ZMYND8, SMARCC1, PARVA, SCAMP5, ANTXR1, SKIL, CACHD1, RP11-382A20.3, CCNYL1, SPAG9, CCND1, PIP5K1B, NUDT4, TLR10, PTK2, ADAMTS12, PLAGL1, ALCAM, TLK2, ZNF608, MARCKSL1, CHL1, SGCB, OR1H1P,
AC013461.1, SNX29P1, PPM1J, UVRAG, NFE2L1, WNT3, LRRK1, FBXO11, WARS1P1, BOD1, ATP2A2, TEAD1, FCHSD2, DPYSL3, TP53I11, ZBTB12, ACBD3, RUBCNL, ZDHHC23, PBX2, GNAS, KCNK15, RGS12, RRAGC, USP12,
INTS3, RP11-535M15.2, MEF2C, TMEM248, PABPC4, TMEM132A, FMNL2, KLF8, RBMS2, DIP2C, GPR161, FAM81A, PCDHB7, ASH2LP1, ST14, LGALSL, AK4P3, TACSTD2, DHTKD1, ZNF595, FZD7, MAP4K4, PLEKHG1, LRRIQ4, INO80C,
ALOX5, HOXD3, CD79A, RHOQ, BTK, AVPR1B, KIF26B, MFN1, MS4A1, SRSF9P1, CD22, ADNP, MAJIN, PDLIM5, PDLIM1, TPM1, EPB41L2, GAB2, TJP1, SESTD1, NFIX, CLCN6, TMEM131, RP11-119H12.4, C19orf18,
SFPQ, IGLV3-19, JAM2, HLA-DMB, IQCK, SLC24A1, TMEM185B, TMEM44, CHMP4B, RPL12P25, IL13RA1, ARPIN, SH3D19, SEC63, RAB30, MYO1E, MPZL1, MEF2A, RP11-368J21.4, TCF3, MEOX2, EFNB2, NYNRIN, KLHL14, JADE3,
PURB, DDR2, ITGBL1, PLXNA3, CAMSAP2, ABCA9, PPP1CC, RP11-876N24.1, KCNS3, SERTAD4, GGA2, FAM20B, UBE2E2, BMPR1A, SEPTIN10, RCC2, SNX9, SRF, PPFIBP2, PRAMENP, AADACP1, ADD1, SAV1, ZNF300, CTA-150C2.20,
SYNPO, RUFY1, DYNC1LI2, BANK1, CLEC17A, PCDHA6, PAX5, FAM43A, CORO1C, BCL2L2, LAPTM4B, MSRB3, CTD-2509G16.3, SH3PXD2B, RP9P, PYGO1, OR7E22P, RP11-365F18.6, TSPAN3, MAPKAP1, ZNF418, GLYATL1B, GRAPL, SCAF8, LOX,
SH3BP5, TNRC18P1, DZIP1, HNRNPD, NUAK2, MYO1C, PCDHGA11, PRIMA1, NPBWR2, ARHGAP20, ICOSLG, PPP2CB, LUM, DCLK2, IGHV4-34, KLF10, CNR1, UBP1, MORF4L1, BACE1, TBX18, KTN1, CCDC112, SERTM1, ADM2

Transcription factor: ZNF532 (zinc finger protein 532)
